# abnormal oval window morphology

Organism: Mus musculus
Source: Mouse Genome Informatics, Mammalian Phenotype annotations of single-gene genotypes

any structural anomaly of the oval opening on the medial wall of the tympanic cavity leading into the vestibule, close to the foot of the stapes

Genes whose perturbation gives this phenotype (3):
- Chd7 (chromodomain helicase DNA binding protein 7): Chd7<Looper>/Chd7<+> PMID:24840056
- Pou3f4 (POU domain, class 3, transcription factor 4): Pou3f4<tm1Cren>/Y PMID:15574296
- Rpl38 (ribosomal protein L38): Rpl38<Ts>/Rpl38<+> PMID:21062742

Further genes annotated to more specific terms (2):
- Hoxa2 (homeobox A2)
- Pbx1 (pre B cell leukemia homeobox 1)

Identifier: MP:0004479
Synonyms: abnormal fenestra of the vestibule; abnormal fenestra ovalis; abnormal fenestra vestibuli; abnormal vestibular window
Parent terms: is a abnormal middle ear morphology; is a abnormal cranial foramen morphology; is a abnormal temporal bone petrous part morphology
Child terms with annotated genes: absent oval window (2); decreased oval window size (1)
